SIX5 (SIX homeobox 5)
Homo sapiens, ChEA3 tissue library, circulatory

Content: genes co-expressed with the factor in samples of this tissue

Co-expressed genes (300):
CUEDC1, RING1, FASTK, ABHD8, MAP1LC3A, NAT14, GLI4, ZNF580, SSH3, NRSN2, OTUD5, ABHD14B, TBC1D17, UBALD1, USP21, IL17RC, TUBG2, TMUB1, USF2, GPR137, FKBP8, RNF187, CCDC106, JMJD8, PIGT,
SDF4, TAB1, NAA80, ZNF446, MOSPD3, UNC119, RTL8A, PGAP3, NCKIPSD, LMF2, ZFTRAF1, PTOV1, ZNF575, RAB11B, TMEM259, TESK1, CCS, SHARPIN, MAP2K2, CRAT, FIZ1, MLST8, SH3GLB2, NME4, TAF6,
BSG, SLC2A4RG, EPN1, DXO, WBP1, PCBP4, ZNF865, FAAP20, PEX11G, OCEL1, C8orf82, ARFGAP1, GALNS, RFNG, SLC45A1, MAPK7, PRRT1, ZER1, SLC4A2, FAM234A, ATP5F1D, CDK16, GPS1, SIRT3, HCN3,
LDOC1, ZNF428, MED16, NUCB1, SNRNP70, R3HDM4, PORCN, ASIC1, TBC1D25, NME3, ISOC2, RHOT2, CFAP410, MPND, RUSC1, TSSK6, PYGO2, NR2F6, CSNK1G2, JOSD2, SDHAF1, YIF1B, GPAA1, COQ8B, TMEM161A,
WASH7P, CDIPT, TSEN34, NECAB3, RBM42, TRADD, MSRB1, PRR7, CRTC1, NLGN2, RAB24, ABHD16B, ZNF837, ZNF687, EMD, SLC75A1, AKT1S1, CTDNEP1, PAQR6, RP11-5A19.5, SLC25A39, TKFC, FAM229A, SCAMP4, BTBD2,
BBLN, NAT9, CAPNS1, SPPL2B, TMEM129, GNB2, NR1H2, ARMC7, BORCS8-MEF2B, PRKCSH, NSMF, PIGZ, PLD3, CBX8, VPS9D1, POLR2E, OGFOD3, CLPTM1, SLC66A2, UCK1, MAP7D1, PRDX5, RXRB, ZNF784, COL11A2,
ETV2, CTSA, MGAT4B, PPP1R16A, USP20, CYB5R3, FO538757.1, DGCR6L, MLF2, HDAC11, PTDSS2, ZNF768, STARD3, PMVK, ZFPL1, ZDHHC12, WASH2P, UCN, KIFC2, RHBDD2, ENKD1, SNORC, FBF1, BCL3, TRIM62,
TMEM256-PLSCR3, CCDC22, SPATA20, PUSL1, IKBKG, ALKBH7, GAMT, RNF208, COPE, BAD, RCOR2, MED25, TEX264, FLYWCH2, HSF4, AGRN, ANTKMT, ASIC3, KIAA2013, FBXL8, CTSD, CCDC124, MEN1, FAM174C, ATG9A,
ATG4B, PEX14, SHISA4, KLHL17, NAGLU, SLC25A1, ROGDI, THAP8, RP11-274B21.3, CPTP, TCEA2, ADAT3, PSD, C16orf86, MYPOP, SORBS3, CHLSN, FBXO17, RAB1B, SH2B2, ZNF579, DPP7, PRKRIP1, TMEM86B, SLC25A11,
IQSEC2, LRFN4, TOM1, PCED1A, SHC1, PYCR1, G6PC3, ZBTB12, MAP3K10, RCCD1, RP11-274B21.4, ZNF76, PPM1J, AP2A1, VPS28, FAM50A, FZR1, CHID1, TRIP6, TSSK3, TLE5, GFER, CPSF4, GAS2L1, CLPP,
KCTD17, C1QTNF12, ZNF775, CCDC61, SLC39A1, CYSRT1, COASY, INO80E, TRIP10, CLSTN1, CHMP6, IDH3G, MVB12A, STK11IP, NDUFS8, LHPP, ANAPC2, NDOR1, CDK5, KAT2A, ZBTB45, IRF3, TP53I13, RHBDL1, MZT2B,
ERCC1, FHIP2B, SCYL1, SPSB2, REEP6, MIF, PRAF2, CROCC, PTPA, CCHCR1, DNAJC4, RALY, SLC35H1, CYB561D1, METTL25B, CC2D1A, PSKH1, SPHK2, PIP5KL1, NAXD, WASH3P, CCDC183, PAK4, JMJD7, SURF1
